GO term: hormone metabolic process
Species: Homo sapiens
Database: Gene Ontology annotations
Description: The chemical reactions and pathways involving any hormone, naturally occurring substances secreted by specialized cells that affects the metabolism or behavior of other cells possessing functional receptors for the hormone.
Identifier: GO:0042445
Synonyms: hormone metabolism
Parent terms: is a metabolic process; is a regulation of hormone levels
Child terms with annotated genes: C21-steroid hormone metabolic process (24); androgen metabolic process (24); estrogen metabolic process (41); mineralocorticoid metabolic process (5); peptide hormone processing (39); melatonin metabolic process (2); thyroid hormone metabolic process (21); hormone biosynthetic process (40); hormone catabolic process (14); retinol metabolic process (56); retinoic acid metabolic process (32)
Aspect: biological process
Evidence codes: IDA direct assay; IEA electronic annotation; IMP mutant phenotype; NAS non-traceable author statement

Genes annotated directly (4):
- ACE (angiotensin I converting enzyme): involved in, IDA PMID:7683654
- GHR (growth hormone receptor): involved in, IMP PMID:8137822
- KLK6 (kallikrein related peptidase 6): involved in, NAS PMID:11668196
- PAPSS2 (3'-phosphoadenosine 5'-phosphosulfate synthase 2): involved in, IMP PMID:19474428

Genes annotated directly: involved in, IEA (10):
AKR1C1, AKR1C2, AKR1C3, AKR1C4, AKR1C8, AKR1D1, CYP17A1, CYP1A1, CYP1A2, CYP1B1

Further genes annotated to more specific terms (182):
AANAT ACE2 ADAM10 ADH1A ADH1B ADH1C ADH4 ADH6 ADH7 AKR1B1 AKR1B10 AKR1B15 ALDH1A1 ALDH1A2 ALDH1A3 ALDH8A1 ANPEP AOX1 ASMT ATP6AP2 AWAT2 BACE2 BCHE BCO1 BCO2
CACNA1H CEL CES1 CES1P1 CES2 CHST10 CHST8 CHST9 CMA1 CORIN CPA3 CPA4 CPQ CRYM CTSB CTSG CTSK CTSL CTSZ CYP11A1 CYP11B1 CYP11B2 CYP19A1 CYP21A2 CYP26A1
CYP26B1 CYP26C1 CYP27C1 CYP2C18 CYP2C8 CYP2C9 CYP2D6 CYP2S1 CYP2W1 CYP3A4 CYP3A5 CYP3A7 CYP46A1 DGAT1 DGAT2 DHRS11 DHRS2 DHRS3 DHRS4 DHRS7 DHRS9 DIO1 DIO2 DIO3 DPP4
DUOX1 DUOX2 ECE1 ECE2 EDNRB EEF1AKMT4-ECE2 ENPEP ERO1B FDX1 FOXE1 FSHB FURIN GNAQ HSD17B1 HSD17B10 HSD17B11 HSD17B12 HSD17B2 HSD17B3 HSD17B4 HSD17B6 HSD17B7 HSD17B8 HSD3B1 HSD3B2
IDE IYD LHB LIPE LRAT MBOAT4 MED1 MEP1A MME MOGAT3 P4HB PCSK1 PCSK1N PCSK2 PCSK4 PCSK5 PCSK6 PCSK7 PDX1 PLA2G7 PLB1 PNLIP PNPLA2 PNPLA4 PRCP
PREP PRKCD PRKCE RBP1 RBP4 RDH10 RDH11 RDH12 RDH13 RDH14 RDH16 RDH5 RDH8 REN RETSAT RPE65 SCG5 SCP2 SCPEP1 SDR16C5 SDR9C7 SHH SLC16A2 SLC26A7 SLC30A5
SLC30A8 SLC5A5 SPP1 SRD5A1 SRD5A2 SRD5A3 STAR SULT1A1 SULT1A3 SULT1A4 SULT1B1 SULT1E1 SULT2A1 TG TPO TSPO UGT1A1 UGT1A10 UGT1A3 UGT1A4 UGT1A5 UGT1A6 UGT1A7 UGT1A8 UGT1A9
UGT2B11 UGT2B15 UGT2B17 UGT2B28 UGT2B4 UGT2B7 YIPF5
